Hereditary hyperuricemia
Homo sapiens, Enrichr library Rare Diseases AutoRIF Gene Lists

Set type: genes associated with a disease
Resource: https://amp.pharm.mssm.edu/geneshot/

Genes (133):
ABCG2 ADA ADORA1 ADORA2A ADORA2B ADRB2 ADSL AGA ALDOB ANGPTL7 APOB APP APRT AVP BAD BAX BCL11B BDNF BOLL BORA C2 CA2 CAD CASP3 CAST
CFTR CGA CHAT COMT CRP CTNNB1 CTNS CYP11B1 DBH DEK DMD DRD1 DRD2 DRD5 EGF EN1 EN2 F10 F9 FAU G6PD GAA GAL GALT GCA
GFAP GLA GPI HFE HLA-A HLA-B HLA-DRB1 HMGA1 HMOX1 HNF1B HPR HPRT1 HTR1A HTR2C HTR7 IMPDH1 KCNQ1 KHK KY LMX1A LPL LYN MAK MAL MAOA
MAOB MAPK1 MARS1 MPG MPI MUC1 NAPRT NDP NGF NMS NOS1 NPHP1 NPHP3 NPHP4 NTS NUCLEOLIN PALM PDE10A PF4 PGD PIP PITX3 PKD2 PKHD1 PNP
POLE POMC PRKN PRPS1 PRTFDC1 PTGS2 RAPGEF3 RECK RELB REN RFX3 RHD RHO SBDS SCD SLC17A1 SLC17A3 SLC22A11 SLC22A12 SLC2A1 SLC2A9 SOD1 SRI TAT TG
TNF TRAF2 UBIAD1 UMOD WNT1 WNT4 XDH YY1
